GO term: costamere
Species: Canis lupus familiaris
Database: Gene Ontology annotations
Description: Regular periodic sub membranous arrays of vinculin in skeletal and cardiac muscle cells, these arrays link Z-discs to the sarcolemma and are associated with links to extracellular matrix.
Identifier: GO:0043034
Parent terms: is a cellular anatomical structure; part of myofibril
Aspect: cellular component
Evidence codes: IBA biological aspect of ancestor; IEA electronic annotation

Genes annotated directly (2):
- SYNM (synemin): is active in, IBA | located in, IEA
- SMPX (small muscle protein X-linked): is active in, IBA | located in, IEA

Genes annotated directly: located in, IEA (7):
- HOMER1 (homer scaffold protein 1)
- A0A8I3PP45
- AHNAK (AHNAK nucleoprotein)
- A0A8I3PJM3
- SVIL (supervillin)
- VCL (vinculin)
- PGM5 (phosphoglucomutase 5)
